# regulation of leukocyte adhesion to arterial endothelial cell

Organism: Bos taurus
Source: Gene Ontology annotations
Aspect: biological process
Evidence codes: ISS sequence or structural similarity

Any process that modulates the frequency, rate or extent of leukocyte adhesion to arterial endothelial cell.

Genes annotated directly (1):
- ZDHHC21 (zinc finger DHHC-type palmitoyltransferase 21): involved in, ISS

Further genes annotated to more specific terms (4):
- EPHA4 (EPH receptor A4)
- EFNB2 (ephrin B2)
- KLF4 (KLF transcription factor 4)
- ALOX5 (arachidonate 5-lipoxygenase)

Identifier: GO:1904997
Parent terms: is a regulation of leukocyte adhesion to vascular endothelial cell
Regulates: regulates leukocyte adhesion to arterial endothelial cell
Child terms with annotated genes: negative regulation of leukocyte adhesion to arterial endothelial cell (1); positive regulation of leukocyte adhesion to arterial endothelial cell (3)
